Therapeutic Target Database, literature-reported target

Drugs by highest clinical status
Terminated: FUSIDIENOL (inhibitor); ABT-100 (inhibitor); B-956 (modulator); L-739749 (inhibitor); CP-663427 (inhibitor); XR-3054 (inhibitor); BMS-185857 (modulator); XR-3005 (modulator); Sch-207758 (inhibitor); BMS-182566 (modulator); ABT-839 (inhibitor); MANUMYCIN A (inhibitor); SCH-44342 (inhibitor); RPR-113829 (inhibitor); RPR-114334 (inhibitor); L-731735 (inhibitor); L-745631 (inhibitor)
Investigative: Arteminolide (inhibitor); CYLINDROL A (inhibitor); PREUSSOMERIN (inhibitor); L-739750 (inhibitor); F-12458 (inhibitor); LB42908 (inhibitor); FTI 276 (inhibitor); Prenyl pyrophosphate analogue (inhibitor); BMS-316810 (inhibitor); H-SMGLPCVVM-OH (inhibitor); BMS-404683 (inhibitor); FARNESYL (inhibitor); ACTINOPLANIC ACID A (inhibitor); PB-27 (inhibitor); PB-80 (inhibitor); PB-81 (inhibitor); CLAVARINONE (inhibitor); A-313326 (inhibitor); ALPHA-HYDROXYFARNESYLPHOSPHONIC ACID (inhibitor); (Z)-2-Methyl-3-tetradecyl-but-2-enedioic acid (inhibitor); PD-83176 (inhibitor); GERANYLGERANYL DIPHOSPHATE (inhibitor)

Function: Essential subunit of the farnesyltransferase complex. Catalyzes the transfer of a farnesyl moiety from farnesyl diphosphate to a cysteine at the fourth position from the C- terminus of several proteins having the C-terminal sequence Cys- aliphatic-aliphatic-X.
EC number: EC 2.5.1.58
Class: Alkyl aryl transferase
Synonyms: RAS proteins prenyltransferasebeta; FTase-beta; FNTB; CAAX farnesyltransferase beta subunit
Gene: FNTB
Target: CAAX farnesyltransferase beta (FNTB)
